Geobacter sp. M21: curated Gene Ontology annotations
Source: UniProt-GOA
Evidence codes: ISS sequence or structural similarity

glycerol kinase activity (molecular function, GO:0004370)
- glpK (Glycerol kinase): enables, ISS

glycerol metabolic process (biological process, GO:0006071)
- glpK: involved in, ISS
